GO term: transport vesicle
Species: Candida albicans SC5314
Database: Gene Ontology annotations
Description: Any of the vesicles of the constitutive secretory pathway, which carry cargo from the endoplasmic reticulum to the Golgi, between Golgi cisternae, from the Golgi to the ER (retrograde transport) or to destinations within or outside the cell.
Identifier: GO:0030133
Synonyms: constitutive secretory pathway transport vesicle
Parent terms: is a cytoplasmic vesicle; part of endomembrane system
Child terms with annotated genes: trans-Golgi network transport vesicle (10); transport vesicle membrane (20); exocytic vesicle (2)
Aspect: cellular component
Evidence codes: IBA biological aspect of ancestor

Genes annotated directly (1):
- CAALFM_C202840CA (uncharacterized protein): is active in, IBA

Further genes annotated to more specific terms (25):
- USO1 (Uso1p)
- BUD7 (exomer complex subunit)
- CHS6 (Chs6p)
- SEC2 (guanine nucleotide exchange factor)
- CAALFM_C203410WA (uncharacterized protein)
- APL4 (Apl4p)
- SEC24 (COPII subunit)
- SEC22 (SNAP receptor)
- CLC1 (Clc1p)
- CAALFM_C701660CA (uncharacterized protein)
- CDC42 (Rho family GTPase)
- CAALFM_C200490WA (uncharacterized protein)
- SEC13 (GTPase-activating protein)
- APM1 (Apm1p)
- PGA63 (Pga63p)
- CHS5 (Chs5p)
- CHC1 (clathrin heavy chain)
- APL1
- CAALFM_C503140CA (uncharacterized protein)
- CAALFM_C102510WA (uncharacterized protein)
- APL2 (Apl2p)
- VTI1 (v-SNARE protein)
- SEC23 (GTPase-activating protein)
- SAR1 (Arf family GTPase)
- CAALFM_C302080WA (uncharacterized protein)
